Organism: Homo sapiens
Source: ChEA3 tissue library, colon
Content: genes co-expressed with the factor in samples of this tissue

Co-expressed genes (300):
SCIMP, NLRP12, SPN, MEFV, TMEM154, CTD-3088G3.8, C5AR2, MX2, GFI1B, BEST1, SLC24A4, KCNJ15, SLC26A8, SHISAL2A, C3orf62, VNN3P, ST3GAL2, LILRA2, TNFSF14, ARHGAP15, P2RX7, FCAR, TMEM91, PRAM1, SLC25A45,
SLCO3A1, CA5B, ZNF101, FAM153A, INKA2, CLEC7A, ORAI2, RILPL2, TTC16, CTC-479C5.12, RP11-586D19.1, CD3G, HOPX, SIGLEC8, LAT2, ITK, RPGRIP1, PATL2, RPH3A, CYP17A1, SLC11A1, SVOP, BEND2, FRRS1L, ACSL6,
C2orf92, CTD-2311M21.2, LAIR1, LASP1NB, USP15, SCART1, ZNF383, TNFAIP8, ZNF548, SIGLEC10, DNAAF1, KLRD1, NIBAN3, FAM153CP, RP11-44F14.1, CTC-281F24.3, ALPK1, ZNF154, CD33, CARD14, GOLGA8R, RP11-291L22.9, DOCK8-AS1, TRIM73, CDH23,
LILRA6, ZNF382, SNX22, MPIG6B, NOS2P3, ZNF333, RP11-327P2.7, ZNF788P, PNPLA1, ZNF726, NANOG, SSTR2, P2RX5-TAX1BP3, PDE6B, XKR4, RP11-705C15.2, RASGRP4, MAN1C1, CLEC1B, AC005154.7, CAPS, RNF175, RHD, HELB, CICP27,
HRH4, SIGLEC14, CD300LB, KYNU, SCAND2P, ZNF583, TSPAN10, ZFP14, CNR2, KIAA2012, IGSF6, C16orf54, CREB5, CCDC157, AP1M1, FLG2, ANKRD20A19P, LDHAL6CP, TMEM40, MAS1, AF111168.1, ZNF891, TLR5, ZNF549, IL17RA,
KLRK1, NXPE3, SLC47A1, ZNF419, GP6, CCDC200, TERB1, ZNF200, GOLGA6L22, SAG, HLA-DQA1, SIRPB2, TMEM116, IL1RAP, ZNF470, ZNF766, PGBD4, CYP4F8, NQO2, TPTE2P2, PTGIR, GALR1, C2orf81, NPFFR1, MACROD2,
C12orf76, CFAP92, KLRG1, CRX, PKD2L2, GTF2IP13, TPTEP1, SLC13A4, ZNF19, LILRA1, GTF2IP20, AC156455.2, LILRA5, CFAP74, RP11-307A17.2, CFLAR, HTN3, GTF2IP7, CYP3A43, TOGARAM2, TASL, RP11-10O17.1, PARP15, KCNB1, SIGLEC9,
OLA1P3, LRCH3, AC110926.4, WHAMMP3, PYHIN1, IL21R, KIF6, WTIP, CTC-539A10.7, SLC16A10, KIR3DX1, RPS6KA5, ZNF445, LINC00680, CCDC122, RIPOR2, SLC36A2, ANKLE1, SLC15A2, TESPA1, ZNF26, HNRNPA1P54, WDPCP, CYB561A3, CEACAM22P,
ZNF506, IKZF3, CYSLTR1, SLC12A3, ZNF793, ZBTB8B, SYNPO2L, GOLGA2P11, RP11-9J18.1, RPL23AP87, RIPPLY3, ADCY2, CERS5, C4orf36, RAD9B, CLEC12B, C5AR1, TTC34, RNF222, PKD1L2, USP49, CTD-2554C21.2, HMGB1P39, MTO1, TSGA13,
GAB3, CYP1A2, HTN1, ARL10, WHAMMP2, ZSCAN30, RP11-58E21.1, MCF2L2, RINL, ZNF385C, OPRM1, PLA2G2C, GADL1, MGAT4C, C8orf34, MYLK3, SLC35E3, SP110, FAM241A, ZFP82, LLNLF-187D8.1, ZNF765, CTC-543D15.1, INPP5B, PPIAL4G,
NKAP, PRND, SLC12A9, CHST12, ARSG, AL023806.1, CDKL5, RP1-274L7.4, ZNF665, CCR4, IL12RB1, UNC80, MORN3, CCDC30, FER1L5, MLANA, FAM228B, SLC4A8, TMEM156, ZNF554, CH17-472G23.2, USP4, SKINT1L, KCNA7, PLEKHD1,
DRC8, FAM153B, RP5-1000K24.2, VAV1, TBXA2R, CIMIP5, LRRC25, TLR7, TRIM41, DOCK8, ATXN3, PPP2R2B, NCR1, CFAP97D1, ZNF490, ZNF527, ASB3, AC111200.2, FBXO48, CCL5, FAM9B, ZNF670-ZNF695, RP5-1063M23.3, RNF125, ZNF605

Transcription factor: VENTX (VENT homeobox)
